# Single cell expression cluster 83: Epicardial mesothelial cells - Basic cellular functions

Organism: Homo sapiens
Source: Human Protein Atlas

Genes (118):
PRMT7, CFAP298-TCP10L, DDX25, FAM237B, PLA2G6, ADAMTSL4, PUS10, SBNO2, LRRC37A, MASTL, ENSG00000270299, EMILIN3, CYP51A1, VSIG10L2, G6PC3, STK11, IFNL2, ZNF596, TPR, OGFOD1, OR2D3, IQCC, PFDN1, SRSF12, ENSG00000291239,
AMELX, FEZ2, PTRH1, CHRM5, TSTD2, ENSG00000285733, UFSP2, MRPS25, DONSON, GCM2, TNFRSF8, IL31, SLC39A8, COQ8B, MAP3K12, MSH6, LOC122455342, KCNT2, NUTM2G, NUDT13, ELOVL2, PGCKA1, SPDYE16, FAM185A, RAB40A,
MTX1, ARL10, NPY4R, TRIM75, GGCX, TMC3, LIG3, ZBTB17, ZACN, ENSG00000267168, HCRTR1, ZNF76, DEFB109B, SLC5A9, C4B, KCNJ11, BTBD18, TRIM64C, LRRTM2, ENSG00000250424, OR51I2, PPP2R3C, ANXA8L1, CLOCK, KCTD13,
COX20, SPATA31G1, TEX10, ERCC1, KCNQ1, SCUBE3, MSLNL, DNHD1, SRR, FERMT1, TRHR, UQCC6, CFB, POC1B-GALNT4, ENSG00000256514, DPH1, OPTC, SKIC2, GFM1, MIDEAS, OR11G2, INO80, SYCP2L, FAM90A24, ERAP1,
HRNR, FOXH1, PBOV1, CCDC18, LRRN4, MARS1, ESR2, STAT1, SPACA6, RAB6C, PAGR1, PRG4, TAS2R5, ABITRAM, EEF1AKMT3, ENSG00000263620, PKD1L3, HOOK2
